Organism: Homo sapiens
Source: MSigDB 2026.2.Hs, GO biological process

Members (16):
ADCK1 BNIP3 HUWE1 MIEF1 MISO1 MSTO1 MTCH2 MTFP1 MUL1 OMA1 PID1 PLD6 PRKN TFRC VAT1 YME1L1

Gene list: GOBP_REGULATION_OF_MITOCHONDRIAL_FUSION
regulation of mitochondrial fusion
Exact source: GO:0010635
